# Nelfinavir

Organism: Homo sapiens
Source: Harmonizome dataset DrugBank Drug Targets
Set type: drug
Association: protein-drug associations by manual literature curation
Measurement: association by literature curation

Genes (13):
- ABCB1 (ATP binding cassette subfamily B member 1)
- ABCG2 (ATP binding cassette subfamily G member 2 (JR blood group))
- CYP1A2 (cytochrome P450 family 1 subfamily A member 2)
- CYP2B6 (cytochrome P450 family 2 subfamily B member 6)
- CYP2C19 (cytochrome P450 family 2 subfamily C member 19)
- CYP2C9 (cytochrome P450 family 2 subfamily C member 9)
- CYP2D6 (cytochrome P450 family 2 subfamily D member 6 (gene/pseudogene))
- CYP3A4 (cytochrome P450 family 3 subfamily A member 4)
- CYP3A5 (cytochrome P450 family 3 subfamily A member 5)
- CYP3A7 (cytochrome P450 family 3 subfamily A member 7)
- SLC22A1 (solute carrier family 22 member 1)
- SLCO1A2 (solute carrier organic anion transporter family member 1A2)
- SLCO1B1 (solute carrier organic anion transporter family member 1B1)

Link: http://www.drugbank.ca/drugs/DB00220
